MUC20 (Homo sapiens): relations recorded in curated interaction databases

MUC20 interacts with ALDOB (IntAct/BioGRID) [PMID 21988832]; AP3S1 (IntAct/BioGRID) [PMID 28514442, 33961781]; ARF6 (IntAct/BioGRID) [PMID 28514442, 33961781]; CERCAM (IntAct/BioGRID) [PMID 28514442]; DDX39A (BioGRID) [PMID 32393512]; ELOVL3 (IntAct/BioGRID) [PMID 21988832]; FAM118B (IntAct/BioGRID) [PMID 28514442, 33961781]; FASTKD3 (IntAct/BioGRID) [PMID 28514442, 33961781]; GATB (IntAct/BioGRID) [PMID 28514442, 33961781]; GK (IntAct/BioGRID) [PMID 28514442, 33961781]; GTPBP2 (IntAct/BioGRID) [PMID 28514442]; MET (HPRD) [PMID 15314156]; PPM1F (IntAct/BioGRID) [PMID 28514442]; PPT2 (IntAct/BioGRID) [PMID 28514442]; RAD51B (IntAct/BioGRID) [PMID 28514442, 33961781]; RANGRF (IntAct/BioGRID) [PMID 28514442, 33961781]; RBM15 (IntAct/BioGRID) [PMID 28514442, 33961781]; RPL23 (IntAct/BioGRID) [PMID 28514442]; SLC25A14 (IntAct/BioGRID) [PMID 28514442, 33961781]; TRMT44 (IntAct/BioGRID) [PMID 28514442, 33961781]; TUBA4A (IntAct/BioGRID) [PMID 28514442, 33961781]; TUBB1 (IntAct/BioGRID) [PMID 28514442, 33961781]; TUBB3 (IntAct/BioGRID) [PMID 28514442, 33961781]; TUFM (IntAct/BioGRID) [PMID 28514442, 33961781]; ZNG1A (IntAct/BioGRID) [PMID 28514442, 33961781].